cervix carcinoma
Homo sapiens, Harmonizome dataset DISEASES Text-mining Gene-Disease Association Evidence Scores

A cervical cancer that is located_in the cervix uteri or located_in the cervical area and that has_material_basis_in abnormally proliferating cells derives_from epithelial cells. (Human Disease Ontology, DOID_2893)

Set type: disease
Association: gene-disease associations from automated text-mining of biomedical literature
Measurement: association by text-mining

Genes (322):
CDKN2A, TMCC1, TP53, OSMR, ATRAID, DNAJC9, KRT7, GP5, LACTB2, TYMP, CENPU, ZNF582, AARSD1, MKI67, PPP1R1C, MAX, PCNA, VOPP1, CDX2, PGR, KRT20, ESR1, CARD6, EGFR, TENT4A,
MUC5B, RPL39L, ERBB2, PARP4, SLC52A3, ENO2, CASP3, NUCKS1, DKK3, ENOX2, NMT2, B4GALT5, PTGS2, PUF60, MIB1, BAX, CCNB1, PTPRR, BANP, PDYN, RASSF1, ST6GAL1, LRIG3, SFRP5, NDUFC2,
RARB, CDKN1A, CDH1, TRIO, NKX6-1, ARNT, SLC17A5, BIRC5, C1QBP, TSPAN1, ADAT2, SERPINB4, SRSF1, MAGEE1, KCNH6, CCND1, LAMB3, SCIN, DROSHA, BRDT, STAT3, EBAG9, HDAC10, TEP1, PAX1,
HOXC13, SYP, CALB2, CD44, LRIG2, SFRP4, CSNK2B, KRT14, PIWIL2, BCL2L2, CSN2, XRCC6, BCL2, SUB1, MUC6, IGF1R, SLC39A6, KRT19, MCM4, KLK7, CD34, MVP, GAPDH, KRT10, HIPK2,
PAX8, OGN, CD109, SFRP2, IL10RB, TAGLN2, MYC, MIR96, TRIM27, CDC27, CKS2, VEGFC, VIL1, CHGA, ITPKC, LRRC38, AMY1A, AMY1C, AMY1B, PTEN, HBA1, KRT8, OAZ1, DNTT, KRT13,
CASP9, DUSP3, HLTF, HBA2, PDZD2, IL12RB2, PTGER4, HLA-C, FHIT, RGS1, MLF1, F8, CASP8, TMPRSS4, PRKCD, SMUG1, JUN, LRIG1, AQP8, NBPF8, SLC22A3, GTF2H4, PLIN2, SOX2, LMX1A,
DNASE1, DPP10, MCM3, TGM1, HSPA4, MIR145, GP6, WT1, TBX2, MLH3, HRAS, PARP1, BTLA, SRY, KPNA2, KRAS, MIR10A, PIWIL1, MCM5, ERCC1, ETV5, MIR146A, RPGRIP1L, DAPK1, WNT5A,
KRT5, MMP2, KRT17, CCNG1, IFNA1, CNN1, PDPN, HDGF, SLURP1, VEGFA, HOXB4, IL10RA, REV1, ST3GAL4, CRTC1, SGO1, HSPE1, PIAS3, POU4F1, HSP90AB1, SOX1, IFI30, TAPBP, MMP7, SIAH1,
ACADVL, ZHX2, IFITM1, GRAP2, CYP26A1, SEPTIN2, MAML2, SKP2, RAD52, THEM4, MMP9, CHFR, MIR100, UBIAD1, MX2, ELP1, DVL1, BECN1, RAPGEF1, AZGP1, SYNE1, CADM1, ITGA6, SMPD2, ERAP1,
RHAG, CDC6, IL12RB1, MIR10B, RAB8A, CALD1, HMGA2, HCK, FGFR2, NCAM1, HSPD1, MLH1, WNT2, PMS2, TAGLN, PDGFRA, NKX2-1, KITLG, MSH6, CXCR1, KCNE1, CXCR2, MSH2, NOTCH1, CDH2,
POMC, SOX17, LGALS9, BSG, BAG3, UPK3A, IGFBP6, FOLR2, CXCL14, LIG1, CRK, MUC16, DCLK3, BIRC7, BAK1, NME1, CEACAM6, TMEM54, CD24, MIR203A, IFITM2, ROCK2, ARHGDIA, EZH2, CDC25B,
GAGE12G, DAXX, CD226, IGFBP3, C19orf33, SPP1, GATA6, MTDH, CDK7, ERCC2, ROCK1P1, NFIA, CEBPB, DAP, GLB1, NFIB, FOLR1, MIR31, WIF1, FXYD5, RTN4, PSCA, AVP, PHB1, ROCK1,
LIG4, NDRG1, NRAS, NME1-NME2, MCM2, CANX, NFKB1, SFN, CD74, LORICRIN, ITGB1, AXIN2, GPER1, SLPI, SLC6A14, CLEC3A, A1BG, CLEC2B, TOP2A, CDH13, GAGE12F, CD82
